# neuron projection regeneration

Organism: Bos taurus
Source: Gene Ontology annotations
Aspect: biological process
Evidence codes: IBA biological aspect of ancestor

The regrowth of neuronal processes such as axons or dendrites in response to their loss or damage.

Genes annotated directly (1):
- OMG (oligodendrocyte myelin glycoprotein): involved in, IBA

Further genes annotated to more specific terms (4):
PTN, NEFL, A0A3Q1MWG2, APOD

Identifier: GO:0031102
Parent terms: is a regeneration; is a neuron projection development; is a cellular response to stress
Child terms with annotated genes: axon regeneration (3); dendrite regeneration (1)
